negative regulation of endothelial cell chemotaxis to fibroblast growth factor
Homo sapiens, Gene Ontology annotations

Any process that stops, prevents or reduces the frequency, rate or extent of endothelial cell chemotaxis to fibroblast growth factor.

Identifier: GO:2000545
Parent terms: is a negative regulation of cell chemotaxis to fibroblast growth factor; is a regulation of endothelial cell chemotaxis to fibroblast growth factor; is a negative regulation of endothelial cell chemotaxis
Regulates: negatively regulates endothelial cell chemotaxis to fibroblast growth factor
Aspect: biological process
Evidence codes: IDA direct assay; IMP mutant phenotype

Genes annotated directly (4):
- CXCL13 (C-X-C motif chemokine ligand 13): involved in, IDA PMID:11708770
- MIR149 (microRNA 149): acts upstream of, IMP (has input FGF2; results in movement of endothelial cell of umbilical vein) PMID:24463821
- MIR16-1 (microRNA 16-1): involved in, IDA (results in movement of aortic endothelial cell) PMID:21885851
- MIR424 (microRNA 424): involved in, IDA (results in movement of aortic endothelial cell) PMID:21885851
